Set: MP_INCREASED_FOLLICULAR_B_CELL_NUMBER
Species: Mus musculus
Database: MSigDB 2026.2.Mm, Mammalian Phenotype Ontology
Description: greater number of resting mature B cells with distinct phenotypic characteristics (CD23-positive, CD21-positive) found typically in the B cell follicle region of the spleen and lymph nodes
Exact source: MP:0008173

Members (21):
Bcl2l11 Bmf Card11 Cog6 Cyld Fas Hax1 Ikzf3 Irf8 Klrb1 Ncf2 Nedd9 Niban3 Parp14 Prkcd Ptpn22 Sik3 Timp2 Tnfrsf13b Traf3ip2 Was
